Organism: Mus musculus
Source: Gene Ontology annotations
Aspect: biological process
Further genes annotated only to more specific terms: 393
Evidence codes: IDA direct assay; IEA electronic annotation; IEP expression pattern; IMP mutant phenotype

Genes annotated directly (5):
- Fgf22 (fibroblast growth factor 22): involved in, IDA (occurs in glutamatergic synapse; occurs in hippocampal formation) PMID:27627962; IMP (occurs in glutamatergic synapse; occurs in hippocampal formation) PMID:27627962
- Igsf11 (immunoglobulin superfamily, member 11): involved in, IDA (occurs in cerebral cortex) PMID:34261648; IMP (occurs in cerebral cortex) PMID:34261648
- Nrxn3 (neurexin III): involved in, IDA (occurs in glutamatergic synapse; occurs in hippocampal formation) PMID:26030848; IMP (occurs in glutamatergic synapse; occurs in hippocampal formation) PMID:26030848
- Ptprd (protein tyrosine phosphatase receptor type D): involved in, IDA PMID:32347567; IEP PMID:32347567; IMP PMID:32347567; IEA
- Ptprs (protein tyrosine phosphatase receptor type S): involved in, IDA (occurs in Schaffer collateral - CA1 synapse) PMID:32142410; IDA (occurs in glutamatergic synapse; occurs in hippocampal formation) PMID:32142410; IMP (occurs in Schaffer collateral - CA1 synapse) PMID:32142410; IMP (occurs in glutamatergic synapse; occurs in hippocampal formation) PMID:32142410

GO term: trans-synaptic signaling
Cell-cell signaling in either direction across the synaptic cleft.
Identifier: GO:0099537
Parent terms: is a synaptic signaling
Child terms with annotated genes: anterograde trans-synaptic signaling (368); retrograde trans-synaptic signaling (8); trans-synaptic signaling by BDNF (4); trans-synaptic signaling by lipid (5); trans-synaptic signaling by soluble gas (1); trans-synaptic signaling by trans-synaptic complex (15); trans-synaptic signaling, modulating synaptic transmission (24)
